Transcription factor: ZNF672 (zinc finger protein 672)
Species: Homo sapiens
Database: ChEA3 tissue library, breast
Content: genes co-expressed with the factor in samples of this tissue

Co-expressed genes (300):
SH3BP5L, SNAP47, NR2F6, TSSC4, ZNF524, ZNF787, SCAF1, MRPL55, IRF2BP1, CPTP, PYCR2, FBXW5, RNPEPL1, SNAPC2, TLE5, FPGS, FKBP8, SHARPIN, WDR18, PRXL2B, SLC39A3, POLRMT, PGLS, ZNF865, GPAA1,
JMJD4, FAM174C, SLC33A2, ZNF358, WDR24, B4GALT3, STX10, ACTR1B, GSDMD, NAPRT, IGSF8, FASTK, SSBP4, TMEM129, SCAP, NR1H2, ABHD8, ARF1, MAP1S, MED25, METTL25B, MED16, FZR1, GSK3A, TREX1,
MRPS26, MEX3D, CSNK1G2, DGCR6L, TRABD, MVB12A, TAB1, CHMP6, TP53I13, DOHH, LMF2, STK11, UBXN6, ARHGDIA, NELFB, PYGO2, MCRIP1, BTBD2, DNAL4, ZBTB45, MBD3, ATP13A2, PIGQ, RNPEP, PIP5K1C,
AGTRAP, SBNO2, CDC42EP1, ATP6V0E2, ADAM15, C1orf122, SEPTIN9, SF3A2, TMEM9, CCDC106, CTDSP1, ARL6IP4, FIZ1, POLD2, TPRA1, SLC75A1, STRN4, SIX5, GPR137, USP21, TNFSF13, ZNF628, PRSS8, RFNG, LZTS2,
PPP6R1, RNH1, ANTKMT, UNC93B1, HSPBP1, GNA11, PMVK, GPS1, FAM89B, ZNF205, DVL1, XAB2, NLRX1, ABHD17A, MGAT4B, ZBTB7B, DNAJB2, LEMD2, CTBP1, COPE, PWWP2B, METTL26, SSNA1, FLOT2, PEF1,
ENTPD6, PRR12, MIIP, R3HCC1, TSR3, TTLL12, CUEDC2, TMEM259, ZDHHC1, LYPLA2, CADM4, GUK1, NUCB1, TBC1D10B, GAMT, B4GALT2, GRAMD1A, REPIN1, SGTA, THOP1, DAPK3, SAMD1, TMEM250, LRRC45, NAXE,
PCIF1, TBL3, TSPO, PAK4, RAB11B, DGKQ, SH3GL1, GPX1, ARF5, SDF4, SIRT6, ZNF775, NOSIP, CITED4, TRMT2A, CACFD1, GFUS, POLD1, SLC52A2, TYK2, GRK2, PTDSS2, PICK1, IRX3, CCDC61,
MAN2B1, ATAD3A, ATG4D, AC007325.4, SCO2, ZYX, ZFPL1, NADK, IFRD2, MZT2B, VARS1, TICAM1, FBXW4, ERI3, DPP7, RNF31, SLC25A1, FAAP100, USP19, ADORA1, ENKD1, CAPN10, HSF1, CCDC71, FAAH,
PCBP4, RBCK1, ZC3H3, SCAMP4, EVA1B, FRMD8, PTOV1, ARSA, RUSF1, TMEM121, ECSIT, DDAH2, VWA1, PEX6, SLC38A10, IKBKE, ZNF768, USP20, DUS1L, LRP3, TECR, ATP6V1B1, BAP1, INTS1, CD151,
DNAJC4, SNTA1, AIP, PPP1R9B, MTX1, RPS6KA4, MAP2K2, SCAND1, ABHD14B, DGCR2, TAF6, EPHX1, PIN1, SHKBP1, SCRN2, MAP3K11, FAM110A, KATNB1, TRIM47, ZNF784, NAA80, SRMS, ACP2, FAM234A, ARMC5,
GIPC1, TSC22D4, TAF6L, TSPAN9, PGAP6, IRX5, LONP1, PRADC1, PRCC, TRIM11, RELB, PPP1R14B, INF2, CAPN1, SLC25A23, NME3, KPTN, SLC35A4, ZNF777, WASHC1, CDC34, NOC4L, COMTD1, CYB561D2, STK25,
ADPRS, FN3KRP, ZFTRAF1, TMEM125, SNRNP70, EEFSEC, CCDC97, ARVCF, PCED1A, PIM3, DHX30, HS6ST1, IDH3B, BBLN, LMNA, RGS14, THAP4, RPUSD1, UNC45A, ZBTB22, PPOX, LGALS3BP, COQ9, SLC25A22, KEAP1
